Set: Yaba monkey tumor virus EEV glycoprotein
Species: Homo sapiens
Database: Enrichr library Virus-Host PPI P-HIPSTer 2020
Set type: human proteins that interact, or are predicted to interact, with a virus or viral protein
Resource: http://phipster.org/

Genes (14):
CSNK2A1, GRB2, SFN, SRC, STAT1, STAT3, TERF1, TERF2, YWHAB, YWHAE, YWHAG, YWHAH, YWHAQ, YWHAZ
